# ERBB4-ERBB4 signaling pathway

Organism: Bos taurus
Source: Gene Ontology annotations
Aspect: biological process
Evidence codes: IEA electronic annotation

The series of molecular signals initiated by binding of a ligand to the tyrosine kinase receptor ERBB4, followed by ligand-induced homodimerization of ERBB4 and transmission of the signal into the cell by the homodimeric ERBB4 complex. The pathway ends with regulation of a downstream cellular process, e.g. transcription.

Genes annotated directly (3):
- BTC (betacellulin): involved in, IEA
- EREG (epiregulin): involved in, IEA
- NRG4 (neuregulin 4): involved in, IEA

Identifier: GO:0038138
Synonyms: ERBB4 homodimeric signaling pathway; ERBB4-ERBB4 signalling pathway; HER4-HER4 signaling pathway
Parent terms: is a ERBB4 signaling pathway
